# BREMELANOTIDE

Organism: Homo sapiens
Source: DGIdb

Targets (5):
- MC4R (melanocortin 4 receptor): agonist; ChEMBL, GuideToPharmacology, TTD, TdgClinicalTrial
- MC3R (melanocortin 3 receptor): agonist; GuideToPharmacology
- MC5R (melanocortin 5 receptor): agonist; GuideToPharmacology
- NR3C2 (nuclear receptor subfamily 3 group C member 2): TTD
- MC1R (melanocortin 1 receptor): agonist; GuideToPharmacology, TdgClinicalTrial
